# cytoskeleton-dependent intracellular transport

Organism: Bos taurus
Source: Gene Ontology annotations
Aspect: biological process
Evidence codes: IBA biological aspect of ancestor; IDA direct assay; IEA electronic annotation

The directed movement of substances along cytoskeletal fibers such as microfilaments or microtubules within a cell.

Genes annotated directly (4):
- CCDC88B (coiled-coil domain containing 88B): involved in, IEA; IBA
- HOOK1 (hook microtubule tethering protein 1): involved in, IEA; IBA
- HOOK3 (hook microtubule tethering protein 3): involved in, IEA; IBA
- MYO10 (myosin X): involved in, IDA PMID:21666676; IBA

Genes annotated directly: involved in, IBA (14):
F1N4G9, KIF12, KIF13A, KIF15, KIF18B, KIF20A, KIF20B, KIF22, KIF2A, KIF2B, KIF6, KIF7, MAP6, MAP6D1

Genes annotated directly: involved in, IEA (4):
A0AAA9TTY9, CCDC88A, HOOK2, PRICKLE1

Further genes annotated to more specific terms (109):
- ACTR10 (actin related protein 10)
- ACTR1B (actin related protein 1B)
- AP3B1 (adaptor related protein complex 3 subunit beta 1)
- AP3B2 (adaptor related protein complex 3 subunit beta 2)
- AP3D1 (adaptor related protein complex 3 subunit delta 1)
- AP3M1 (adaptor related protein complex 3 subunit mu 1)
- AP3M2 (adaptor related protein complex 3 subunit mu 2)
- AP3S1 (adaptor related protein complex 3 subunit sigma 1)
- AP3S2 (adaptor related protein complex 3 subunit sigma 2)
- ARHGAP21 (Rho GTPase activating protein 21)
- ARL8A (ADP ribosylation factor like GTPase 8A)
- ARL8B (ADP ribosylation factor like GTPase 8B)
- ARMCX3 (armadillo repeat containing X-linked 3)
- BICD1 (BICD cargo adaptor 1)
- BICD2 (BICD cargo adaptor 2)
- BICDL1 (BICD family like cargo adaptor 1)
- BICDL2 (BICD family like cargo adaptor 2)
- BLOC1S1 (biogenesis of lysosomal organelles complex 1 subunit 1)
- BLOC1S2 (biogenesis of lysosomal organelles complex 1 subunit 2)
- BLOC1S3 (biogenesis of lysosomal organelles complex 1 subunit 3)
- BLOC1S6 (biogenesis of lysosomal organelles complex 1 subunit 6)
- BORCS5 (BLOC-1 related complex subunit 5)
- CCDC186 (coiled-coil domain containing 186)
- CEP131 (centrosomal protein 131)
- CLIP3 (CAP-Gly domain containing linker protein 3)
- CLN3 (CLN3 lysosomal/endosomal transmembrane protein, battenin)
- DAW1 (dynein assembly factor with WD repeats 1)
- DCTN2 (dynactin subunit 2)
- DLG2 (discs large MAGUK scaffold protein 2)
- DTNBP1 (dystrobrevin binding protein 1)
- DYNC1H1 (dynein cytoplasmic 1 heavy chain 1)
- DYNC1I1 (dynein cytoplasmic 1 intermediate chain 1)
- DYNC1I2 (dynein cytoplasmic 1 intermediate chain 2)
- DYNC2I1 (dynein 2 intermediate chain 1)
- DYNC2I2 (dynein 2 intermediate chain 2)
- DYNC2LI1 (dynein cytoplasmic 2 light intermediate chain 1)
- DYNLL1 (dynein light chain LC8-type 1)
- DYNLT2B (dynein light chain Tctex-type 2B)
- F8A1 (coagulation factor VIII associated 1)
- FNBP1L (formin binding protein 1 like)
- FYCO1 (FYVE and coiled-coil domain autophagy adaptor 1)
- G3N118
- GRK2 (G protein-coupled receptor kinase 2)
- HAP1 (huntingtin associated protein 1)
- HDAC6 (histone deacetylase 6)
- HIF1A (hypoxia inducible factor 1 subunit alpha)
- HSBP1 (heat shock factor binding protein 1)
- HSPB1 (heat shock protein family B (small) member 1)
- HTT (huntingtin)
- IFT122 (intraflagellar transport 122)
- IFT140 (intraflagellar transport 140)
- IFT25 (intraflagellar transport 25)
- IFT27 (intraflagellar transport 27)
- IFT43 (intraflagellar transport 43)
- IFT46 (intraflagellar transport 46)
- IFT52 (intraflagellar transport 52)
- IFT54 (intraflagellar transport 54)
- IFT56 (intraflagellar transport 56)
- IFT57 (intraflagellar transport 57)
- IFT70A (tetratricopeptide repeat domain 30A)
- IFT70B (tetratricopeptide repeat domain 30B)
- IFT74 (intraflagellar transport 74)
- IFT81 (intraflagellar transport 81)
- IFT88 (intraflagellar transport 88)
- KIF16B (kinesin family member 16B)
- KIF1A (kinesin family member 1A)
- KIF1B (kinesin family member 1B)
- KIF1C (kinesin family member 1C)
- KIF3A (kinesin family member 3A)
- KIF3B (kinesin family member 3B)
- KIF5A (kinesin family member 5A)
- KIF5B (kinesin family member 5B)
- KIF5C (kinesin family member 5C)
- KIFAP3 (kinesin associated protein 3)
- KIFBP (kinesin family binding protein)
- LCA5 (lebercilin LCA5)
- LCA5L (lebercilin LCA5 like)
- MAK (male germ cell associated kinase)
- MAP1A (microtubule associated protein 1A)
- MGARP (mitochondria localized glutamic acid rich protein)
- MREG (melanoregulin)
- MYO5A (myosin VA)
- NDEL1 (nudE neurodevelopment protein 1 like 1)
- NEFL (neurofilament light chain)
- NETO1 (neuropilin and tolloid like 1)
- PCM1 (pericentriolar material 1)
- RAB1A (RAB1A, member RAS oncogene family)
- RAB21 (RAB21, member RAS oncogene family)
- RAB27B (RAB27B, member RAS oncogene family)
- RHOT1 (ras homolog family member T1)
- RHOT2 (ras homolog family member T2)
- RPGR (retinitis pigmentosa GTPase regulator)
- SFPQ (splicing factor proline and glutamine rich)
- SNAPIN (SNAP associated protein)
- SPAG17 (sperm associated antigen 17)
- SPAST (spastin)
- SPG11 (SPG11 vesicle trafficking associated, spatacsin)
- SSX2IP (SSX family member 2 interacting protein)
- STAU2 (staufen double-stranded RNA binding protein 2)
- SUN2 (Sad1 and UNC84 domain containing 2)
- TMEM108 (transmembrane protein 108)
- TMEM201 (transmembrane protein 201)
- TRAK2 (trafficking kinesin protein 2)
- TRIM46 (tripartite motif containing 46)
- TUBA1A (tubulin, alpha 1a)
- TULP3 (TUB like protein 3)
- VAMP7 (vesicle associated membrane protein 7)
- WDR19 (WD repeat domain 19)
- WDR35 (WD repeat domain 35)

Identifier: GO:0030705
Parent terms: is a intracellular transport
Child terms with annotated genes: transport along microtubule (106); actin filament-based transport (3); vesicle cytoskeletal trafficking (32)
